# Bartter disease type 3

Organism: Rattus norvegicus
Source: Alliance of Genome Resources disease annotations
Evidence codes: IEA electronic annotation

A Bartter disease that has material basis in homozygous or compound heterozygous mutation in the kidney chloride channel B gene (CLCNKB) on chromosome 1p36.

Associated genes (1):
- Clcnkb (chloride voltage-gated channel Kb): implicated via orthology, IEA based on CLCNKB (Hsa), Clcnkb (Mmu)

Identifier: DOID:0110144
Synonyms: BARTS3; Bartter syndrome, classic; Bartter syndrome, type 3
Parent terms: is a Bartter disease
